Transcription factor: TRAFD1 (TRAF-type zinc finger domain containing 1)
Species: Homo sapiens
Database: ChEA3 tissue library, ovary
Content: genes co-expressed with the factor in samples of this tissue

Co-expressed genes (300):
DAZAP2 TCTN3 MAPK1IP1L ERG28 ATP6V1F MDH1 RHBDD2 ECH1 ZDHHC4 TCEAL1 RPL7P19 NBDY S100A11 ARLN COPS6 TMEM208 CHP1 TMBIM6 OSCP1 ERP29 LAPTM4A DPAGT1 C6orf62 HMGCL PPP1R7
PSMB5 H3-3B CNPPD1 RPL23AP8 EIF3I SKP1 MTHFS PIGT RPN2 LCMT1 PSENEN IFITM3 GGCT TOB1 HNRNPH2 SLC31A2 PDZD11 ARL3 BRK1 BCAP31 DRC2 PSME2 ATP6V1D UBL7 COX6A1
LYSET SLC25A5 DEDD AD000671.6 C1GALT1C1 CIAPIN1 MTFR1L SKIC8 EMC3 B2M ERAL1 SERF2 RP11-190C22.1 COX14 DAD1 PRR13 TECR GALM TIMP1 INTS9 EIF1 RP11-468E2.1 BEX3 MORN5 IFI30
ARFGAP2 BABAM2 PSME2P2 RP3-382I10.7 MICOS10 UBC SAP18 DDOST DERL2 CIAO2B LMAN2L SPTSSA PSMA4 RBM8A PIERCE1 RPL21P7 IRF9 USP2 CD83 RAE1 TRIP4 SNW1 SPAG4 DYNLT1 PRDX2
UBB CNOT9 TMEM254 SAT1 PMS2P1 RP11-288E14.2 ARF6 PARK7 SLC29A3 DGUOK REEP5 SPCS2 SYNJ2BP-COX16 POLDIP3 PSAP TPI1 CD63 ALDOA DBI NDUFB2 RNASEK GNG5 EGR1 SERTAD3 PRDX5
LAMTOR2 TMEM43 CFAP276 MUL1 TMEM60 NCSTN RDH11 NSDHL GABARAPL2 RP11-64K7.1 COA3 TMEM242 SRP14 CD69 ING3 RAP2B ABHD4 UBE2L3 DYNLRB2 DDX24 COQ10B SRPRA NAPA SLC39A11 LDLR
NPC2 MORF4L1 GEMIN7 KLF10 NGDN NDUFS2 GPR183 CGRRF1 SEC23B PLEK ZNF410 RP11-544M22.13 CIMAP3 UBE2V1 TMEM258 JAGN1 PSMD7 MPV17 FKBP2 RP11-115A15.2 RWDD2B RPL36AL TSPYL1 HDHD2 PSMB1
FKBPL AGTRAP DNALI1 RAMAC SMDT1 CAPZB ATP5PF SELENOK NDUFA12 CNDP2 RP11-864I4.1 NOP10 CUEDC2 APOO ACP1 IFITM2 NDUFV2P1 MOSPD1 VAMP5 COMMD1 AVPI1 RP11-762I7.5 DPY30 ECHS1 RPL23AP77
APEX2 RBM4 HSD17B10 CKLF EAPP C11orf52 CCL4L2 HCST LPCAT3 ARFGAP3 SNRPN COX16 TRAPPC1 SEC22B NEDD8 CCDC126 UCP2 C1orf162 RTCB CFAP90 HARBI1 LAMP2 CCL3 MORN2 PPT1
BROX SH3BGRL3 UROD C10orf95 ANAPC11 PSMD10 PSMB2 CFAP126 BNIP3L TUBA4B B4GALT1 TDG TMED10 DLD PSMB6 HADHA CAPSL CCL4 MTIF3 CTC-435M10.3 EIF2B3 TIMM17B RNF167 BCAS2 CYB5R1
CCDC51 C5AR1 RP1-232L24.4 TMEM179B ERGIC3 TMEM35B APEX1 MAP3K8 RP11-104G3.2 ZNF474 TMEM139 ARPC1A TALDO1 CPVL PSMA6 OST4 HMGN2P4 PLAAT3 ATP6V0D1 AAR2 CFAP96 NAMPTP1 POMP PPP1R15B MPZL3
ATRAID PAIP2 SSR4 RRAGB PSMB4 ZSCAN21 KRABD4 SARNP MED10 YPEL5 MRPL22 SPCS2P4 MORF4L2 H3P6 CCL3L1 SLC35F6 TMEM59 UQCR10 UBE2B CMC1 EDC3 RPP21 GABARAP COX7A2 GLUL
